# regulation of transepithelial transport

Organism: Homo sapiens
Source: Gene Ontology annotations
Aspect: biological process
Evidence codes: IMP mutant phenotype

Any process that modulates the frequency, rate or extent of transepithelial transport.

Genes annotated directly (4):
- ACTG1 (actin gamma 1): involved in, IMP (occurs in intestinal epithelial cell) PMID:22855531
- CLDN19 (claudin 19): involved in, IMP (occurs in retinal pigment epithelial cell) PMID:27593915
- CLDN3 (claudin 3): involved in, IMP (occurs in retinal pigment epithelial cell) PMID:27593915
- ACTB (actin beta): involved in, IMP (occurs in intestinal epithelial cell) PMID:22855531

Identifier: GO:0150111
Parent terms: is a regulation of transport
Regulates: regulates transepithelial transport
